Organism: Homo sapiens
Source: Enrichr library Rare Diseases GeneRIF Gene Lists
Set type: genes associated with a disease
Resource: https://www.ncbi.nlm.nih.gov/gene/about-generif

Genes (9):
- RRM2B (ribonucleotide reductase regulatory TP53 inducible subunit M2B)
- MT-TK (mitochondrially encoded tRNA lysine)
- ATXN7 (ataxin 7)
- MT-ATP6 (mitochondrially encoded ATP synthase 6)
- MB (myoglobin)
- MT-TL1 (mitochondrially encoded tRNA leucine 1 (UUA/G))
- LOX (lysyl oxidase)
- MAG (myelin associated glycoprotein)
- MT-ATP8 (mitochondrially encoded ATP synthase 8)

Set: Kearns Sayre syndrome
